Organism: Homo sapiens
Source: Harmonizome
Chemical-gene interactions curated from literature

## 3-morpholinopropyl isothiocyanate
Genes: GSTP1, KEAP1, NFE2L2

## carfentanil
Genes: OPRM1

## Doxylamine
A tertiary amine that has formula C17H22N2O. (Chemical Entities of Biological Interest Ontology, CHEBI_51380)
Genes: NR1I3

## PF 5168899
Genes: IGF1, PDPK1

## Methylergonovine
Genes: HTR2B

## adriamycinol
Genes: ACO1, CBR3, GCLM

## 4-hydroxyretinal
Genes: AKR1B1, AKR1B10

## SR 12813
An organic phosphonate that is the tetraethyl ester of [2-(3,5-di-tert-butyl-4-hydroxyphenyl)ethene-1,1-diyl]bis(phosphonic acid). (Chemical Entities of Biological Interest Ontology, CHEBI_77317)
Genes: NR1I2

## Phycoerythrin
Genes: CAT

## KR-31612
Genes: BAX, BCL2, TNF

## Enoxacin
Genes: CYP1A2, GSTP1, NOS1

## diaziquone
Genes: MAPT, NQO1

## rhapontigenin
Genes: ESR1, ESR2, TF

## arachidonoylserotonin
Genes: CYP2U1

## 4,7-phenanthroline
A phenanthroline that has formula C12H8N2. (Chemical Entities of Biological Interest Ontology, CHEBI_36419)
Genes: AHR

## benoxinate
Genes: NR1I2, SLC22A2

## LBT 613
Genes: MAPK1, MAPK3, MMP1

## ZD 7155
Genes: IL1B, IL6, TNF

## bromindione
Genes: GSTP1

## imazethapyr
An aromatic carboxylic acid that has formula C15H19N3O3. (Chemical Entities of Biological Interest Ontology, CHEBI_82022)
Genes: NR1H4

## Depsipeptides
A natural or synthetic compound having a sequence of amino and hydroxy carboxylic acid residues (usually alpha-amino and alpha-hydroxy acids), commonly but not necessarily regularly alternating. (Chemical Entities of Biological Interest Ontology, CHEBI_23643)
Genes: ABCG2, BIK, SLC5A5, TNFRSF10B

## cyclopentaphenanthrene
Genes: GABRA1, GABRB2, GABRG2

## 20-hydroxycholesterol
An oxysterol that is cholesterol substituted by a hydroxy group at position 20. (Chemical Entities of Biological Interest Ontology, CHEBI_1296)
Genes: CYP7A1, HSD17B10, NR5A1

## isotocin
Genes: CFTR

## Hydromorphone
A morphinane alkaloid that has formula C17H19NO3. (Chemical Entities of Biological Interest Ontology, CHEBI_5790)
Genes: HTR3A

## allysine
An alpha-amino acid consisting of lysine having an oxo group in place of the side-chain amino group. (Chemical Entities of Biological Interest Ontology, CHEBI_17027)
Genes: ALDH7A1

## anthrarobin
An anthracenetriol having the three hydroxy substituents at the 1-, 2- and 10-positions. (Chemical Entities of Biological Interest Ontology, CHEBI_37504)
Genes: UGT1A1, UGT1A10, UGT1A7, UGT1A8, UGT1A9

## desglucoanagalloside B
Genes: CYCS

## 4-nitrophenyl 2-propylmethylphosphonate
Genes: ACHE, BCHE, PON1

## Practolol
Genes: ADRB2, MAPK1, MAPK3, REN


Collection: CTD Gene-Chemical Interactions
